# protein sequestering activity

Organism: Homo sapiens
Source: Gene Ontology annotations
Aspect: molecular function
Evidence codes: EXP inferred from experiment; IBA biological aspect of ancestor; IDA direct assay; IEA electronic annotation; IMP mutant phenotype; IPI physical interaction; ISS sequence or structural similarity; NAS non-traceable author statement; TAS traceable author statement

Binding to a protein to prevent it from interacting with other partners or to inhibit its localization to the area of the cell or complex where it is active.

Genes annotated directly (65):
- SMO (smoothened, frizzled class receptor): enables, IDA (has input PRKACA; part of smoothened signaling pathway) PMID:36202993; IDA (has input PRKACA; part of smoothened signaling pathway) PMID:39138140; IEA
- DDX56 (DEAD-box helicase 56): enables, IDA (part of negative regulation of type I interferon production; occurs in nucleus; has input IRF3; directly negatively regulates nuclear import signal receptor activity) PMID:31340999
- VOPP1 (VOPP1 WW domain binding protein): enables, IDA PMID:30285739
- BRAP (BRCA1 associated protein): enables, IDA PMID:9497340; IEA
- MDFI (MyoD family inhibitor): enables, IDA PMID:8797820
- MGRN1 (mahogunin ring finger 1): enables, IDA (part of negative regulation of G protein-coupled receptor signaling pathway; part of negative regulation of melanin biosynthetic process; occurs in cytosol; has input MC1R; directly negatively regulates melanocyte-stimulating hormone receptor activity) PMID:19737927; IDA (part of positive regulation of appetite; part of negative regulation of G protein-coupled receptor signaling pathway; occurs in cytosol; has input MC4R; directly negatively regulates melanocyte-stimulating hormone receptor activity) PMID:19737927
- NCK1 (NCK adaptor protein 1): enables, IDA (part of negative regulation of T cell receptor signaling pathway; occurs in T cell; occurs in cytoplasm; has input CD3E; directly negatively regulates transmembrane signaling receptor activity) PMID:38614099
- DAND5 (DAN domain BMP antagonist family member 5): enables, ISS; IEA
- SDCBP (syndecan binding protein): enables, IDA (has input TGFB1) PMID:25893292
- SMAD6 (SMAD family member 6): enables, IDA (part of negative regulation of BMP signaling pathway; occurs in cytoplasm; has input SMAD1) PMID:33667543
- RBCK1 (RANBP2-type and C3HC4-type zinc finger containing 1): enables, IDA (has input RBCK1) PMID:16083853
- GREM1 (gremlin 1, DAN family BMP antagonist): enables, IDA (part of negative regulation of BMP signaling pathway; has input BMP2) PMID:9660951
- YWHAE (tyrosine 3-monooxygenase/tryptophan 5-monooxygenase activation protein epsilon): enables, IDA (part of positive regulation of hippo signaling; part of negative regulation of protein import into nucleus; occurs in cytoplasm; has input WWTR1; directly negatively regulates transcription coregulator activity) PMID:11118213; IDA (part of intracellular potassium ion homeostasis; has input ZNRF2; directly negatively regulates ubiquitin protein ligase activity) PMID:22797923
- INSIG2 (insulin induced gene 2): enables, IDA (part of SREBP-SCAP complex retention in endoplasmic reticulum; has input SREBP-SCAP complex) PMID:15899885; IDA (part of SREBP-SCAP complex retention in endoplasmic reticulum; occurs in endoplasmic reticulum membrane; has input SREBP-SCAP complex) PMID:32322062
- SNCA (synuclein alpha): enables, IDA (has input GPX1; directly positively regulates glutathione metabolic process) PMID:23507046
- SAG (S-antigen visual arrestin): enables, IDA (part of desensitization of G protein-coupled receptor signaling pathway; part of negative regulation of opsin-mediated signaling pathway; part of photoresponse recovery; has input RHO) PMID:26200343
- INSIG1 (insulin induced gene 1): enables, IDA (part of SREBP-SCAP complex retention in endoplasmic reticulum; has input SREBP-SCAP complex) PMID:15899885; IDA (part of SREBP-SCAP complex retention in endoplasmic reticulum; has input SREBF1) PMID:15899885; IDA (part of SREBP-SCAP complex retention in endoplasmic reticulum; has input SREBF2) PMID:15899885; IDA (part of SREBP-SCAP complex retention in endoplasmic reticulum; occurs in endoplasmic reticulum membrane; has input SREBP-SCAP complex) PMID:32322062; 2 more
- CD59 (CD59 molecule (CD59 blood group)): enables, IDA (has input membrane attack complex; part of negative regulation of activation of membrane attack complex) PMID:11882685; IDA (has input membrane attack complex; part of negative regulation of activation of membrane attack complex) PMID:1698710; IDA (has input membrane attack complex; part of negative regulation of activation of membrane attack complex) PMID:36797260
- KIFBP (kinesin family binding protein): enables, IDA (has input KIF15) PMID:33252036
- STK11IP (serine/threonine kinase 11 interacting protein): enables, EXP PMID:11741830; IBA
- NFKB1 (nuclear factor kappa B subunit 1): enables, IDA (has input NFKB1; part of obsolete cytoplasmic sequestering of NF-kappaB; part of negative regulation of canonical NF-kappaB signal transduction) PMID:1423592; ISS (occurs in macrophage; occurs in cytoplasm; has input MAP3K8; directly negatively regulates MAP kinase kinase kinase activity)
- SRI (sorcin): enables, ISS (has input UniProtKB:Q99MZ3); IEA
- CTNND1 (catenin delta 1): enables, IDA (part of negative regulation of D-glucose transmembrane transport; occurs in cytoplasm; has input SLC2A4) PMID:21998202
- NFKBIE (NFKB inhibitor epsilon): enables, IDA (has input UniProtKB:P15307) PMID:9135156; IDA (has input RELA) PMID:9135156; IBA
- TARBP2 (TARBP2 subunit of RISC loading complex): enables, IDA (part of negative regulation of cytoplasmic pattern recognition receptor signaling pathway; has input IRF7) PMID:30927622
- ZNRD2 (zinc ribbon domain containing 2): enables, IPI with UniProtKB:P03418 (happens during host-mediated suppression of viral genome replication) PMID:41566792
- ARR3 (arrestin 3): enables, ISS (occurs in photoreceptor outer segment; has input OPN1SW; directly negatively regulates G protein-coupled photoreceptor activity); ISS (occurs in photoreceptor outer segment; has input UniProtKB:P04001; directly negatively regulates G protein-coupled photoreceptor activity); ISS (occurs in photoreceptor outer segment; has input OPN1MW2; directly negatively regulates G protein-coupled photoreceptor activity); ISS (occurs in photoreceptor outer segment; has input OPN1MW3; directly negatively regulates G protein-coupled photoreceptor activity)
- LAPTM5 (lysosomal protein transmembrane 5): enables, IBA; IEA; ISS PMID:8661146
- LRRC15 (leucine rich repeat containing 15): enables, IDA (part of host-mediated suppression of symbiont invasion; occurs in pulmonary interstitial fibroblast; occurs in apical plasma membrane; has input UniProtKB:P0DTC2; directly negatively regulates receptor ligand activity) PMID:36228039; IDA (occurs in apical plasma membrane; has input UniProtKB:P0DTC2; directly negatively regulates receptor ligand activity) PMID:36735681; IDA (part of host-mediated suppression of symbiont invasion; occurs in pulmonary interstitial fibroblast; occurs in apical plasma membrane; has input UniProtKB:P0DTC2; directly negatively regulates receptor ligand activity) PMID:36757924
- HSPA5 (heat shock protein family A (Hsp70) member 5): enables, IDA (part of regulation of IRE1-mediated unfolded protein response; occurs in endoplasmic reticulum lumen; has input ERN1; directly negatively regulates RNA endonuclease activity) PMID:19538957
- TMSB4X (thymosin beta 4 X-linked): enables, IMP (occurs in corneal epithelial cell; happens during tumor necrosis factor-mediated signaling pathway; has input RELA) PMID:21343177; IBA
- YWHAB (tyrosine 3-monooxygenase/tryptophan 5-monooxygenase activation protein beta): enables, IDA (has input HDAC4; part of positive regulation of transcription by RNA polymerase II; has input HDAC5; part of positive regulation of transcription by RNA polymerase II) PMID:10869435; IDA (part of negative regulation of protein import into nucleus; occurs in cytoplasm; has input YAP1; directly negatively regulates transcription coregulator activity) PMID:17974916
- PMEPA1 (prostate transmembrane protein, androgen induced 1): enables, IDA (has input SMAD2) PMID:20129061
- ZNFX1 (zinc finger NFX1-type containing 1): enables, IDA (part of negative regulation of NLRP3 inflammasome complex assembly; occurs in cytosol; has input NLRP3; directly negatively regulates cysteine-type endopeptidase activator activity) PMID:39333773
- YWHAG (tyrosine 3-monooxygenase/tryptophan 5-monooxygenase activation protein gamma): enables, IDA (has input WDR24) PMID:36732624; IDA (has input UFL1; part of positive regulation of T cell activation; part of negative regulation of tolerance induction to tumor cell) PMID:38377992
- NFKBIA (NFKB inhibitor alpha): enables, IDA (occurs in cytosol) PMID:1493333; IMP (part of negative regulation of transcription by RNA polymerase II; has input NFKB1; part of negative regulation of macrophage derived foam cell differentiation) PMID:16938301; IDA (occurs in cytosol) PMID:7628694; IDA (has input RELA; has input NFKB1; part of negative regulation of canonical NF-kappaB signal transduction) PMID:7628694; 5 more
- CDKN1A (cyclin dependent kinase inhibitor 1A): enables, EXP PMID:11595739; IMP (has input PCNA) PMID:11595739
- SUFU (SUFU negative regulator of hedgehog signaling): enables, IDA (has input GLI1; part of negative regulation of smoothened signaling pathway; occurs in cytoplasm) PMID:10559945; IDA (has input GLI1; part of negative regulation of smoothened signaling pathway) PMID:24311597; IDA (has input GLI2; part of negative regulation of smoothened signaling pathway) PMID:24311597; IDA (has input GLI3; part of negative regulation of smoothened signaling pathway) PMID:24311597; 4 more
- INHA (inhibin subunit alpha): contributes to, IDA (part of negative regulation of activin receptor signaling pathway; occurs in plasma membrane; has input ACVR2A) PMID:10652306
- SFN (stratifin): enables, IDA PMID:37797010; ISS (part of keratinocyte differentiation; part of positive regulation of hippo signaling; has input YAP1); IEA
- CER1 (cerberus 1, DAN family BMP antagonist): enables, IDA (part of negative regulation of BMP signaling pathway; has input BMP2) PMID:9660951; IEA
- DZIP1 (DAZ interacting zinc finger protein 1): enables, IBA; IEA
- SEC14L1 (SEC14 like lipid binding 1): enables, IDA (part of negative regulation of cytoplasmic pattern recognition receptor signaling pathway; occurs in cytoplasm; has input RIGI; directly negatively regulates molecular condensate scaffold activity) PMID:23843640
- CAV1 (caveolin 1): enables, ISS (part of negative regulation of toll-like receptor 4 signaling pathway; has input TLR4; directly negatively regulates signaling receptor activity) PMID:19265160
- CD46 (CD46 molecule): enables, IDA (has input JAG1) PMID:23086448
- CASTOR1 (cytosolic arginine sensor for mTORC1 subunit 1): enables, IDA (has input ComplexPortal:CPX-6227; part of negative regulation of TORC1 signaling) PMID:33594058
- CLU (clusterin): enables, IDA (has input membrane attack complex; part of negative regulation of activation of membrane attack complex) PMID:34667172; IDA (has input membrane attack complex; part of negative regulation of activation of membrane attack complex) PMID:9200695
- TTC36 (tetratricopeptide repeat domain 36): enables, IDA (has input SET) PMID:40274799
- YWHAZ (tyrosine 3-monooxygenase/tryptophan 5-monooxygenase activation protein zeta): enables, IDA (part of cellular response to glucose starvation; part of negative regulation of TORC1 signaling; has input RPTOR; directly negatively regulates enzyme-substrate adaptor activity) PMID:18439900; IDA (has input TFEB; part of negative regulation of protein localization to nucleus; part of negative regulation of innate immune response) PMID:35662396
- NORAD (non-coding RNA activated by DNA damage): enables, TAS (part of regulation of mRNA stability; has input PUM1; part of regulation of mRNA stability; has input PUM2) PMID:31048766
- LTBP1 (latent transforming growth factor beta binding protein 1): enables, TAS (has input TGFB1) PMID:18677313
- GABARAP (GABA type A receptor-associated protein): enables, IDA (has input FLCN; part of negative regulation of TORC1 signaling) PMID:34597140; IDA (has input FLCN; part of negative regulation of TORC1 signaling) PMID:39423796
- STAT3 (signal transducer and activator of transcription 3): enables, ISS (part of negative regulation of canonical NF-kappaB signal transduction; part of negative regulation of cytokine production involved in inflammatory response; occurs in macrophage; occurs in cytoplasm; has input NFKBIA)
- FLNA (filamin A): enables, IMP (has input DRD3) PMID:17536008
- SPI1 (Spi-1 proto-oncogene): enables, ISS (happens during pro-T cell differentiation); IEA
- UPF3A (UPF3A regulator of nonsense mediated mRNA decay): enables, IMP (part of negative regulation of nuclear-transcribed mRNA catabolic process, nonsense-mediated decay) PMID:27040500
- IMPACT (impact RWD domain protein): enables, ISS; IEA
- MHRT (myosin heavy chain associated RNA transcript): enables, TAS (part of chromatin remodeling) PMID:31048766; ISS (part of chromatin remodeling) PMID:25119045
- SQSTM1 (sequestosome 1): enables, IDA (has input KEAP1; occurs in intracellular membraneless organelle) PMID:37306101
- HPSE2 (heparanase 2 (inactive)): enables, TAS
- PDCD5 (programmed cell death 5): enables, IDA (has input KAT5) PMID:19308289; IDA (has input TP53) PMID:22914926
- SESN2 (sestrin 2): enables, IDA (directly negatively regulates ubiquitin protein ligase activity) PMID:26586190; IDA (has input ComplexPortal:CPX-6227; part of negative regulation of TORC1 signaling) PMID:35114100
- INHBA (inhibin subunit beta A): contributes to, IDA (part of negative regulation of activin receptor signaling pathway; occurs in plasma membrane; has input ACVR2A) PMID:10652306
- TMC8 (transmembrane channel like 8): enables, IDA PMID:23429285
- DBN1 (drebrin 1): enables, IDA PMID:28966017

Genes annotated directly: enables, IBA (7):
- FRMD1 (FERM domain containing 1)
- FRMD6 (FERM domain containing 6)
- PXN (paxillin)
- TMSB10 (thymosin beta 10)
- TMSB15A (thymosin beta 15A)
- TMSB15B (thymosin beta 15B)
- TMSB4Y (thymosin beta 4 Y-linked)

Genes annotated directly: enables, IEA (4):
FSTL4 GREM2 NBL1 PLIN1

Complexes and other annotated entities (4):
- SREBP-SCAP-INSIG sequestering complex, INSIG2-SREBF1 variant: enables, NAS PMID:12202038
- SREBP-SCAP-INSIG sequestering complex, INSIG1-SREBF1 variant: enables, NAS PMID:12202038
- SREBP-SCAP-INSIG sequestering complex, INSIG2-SREBF2 variant: enables, NAS PMID:12202038
- SREBP-SCAP-INSIG sequestering complex, INSIG1-SREBF2 variant: enables, NAS PMID:12202038

Identifier: GO:0140311
Parent terms: is a molecular sequestering activity
Child terms with annotated genes: actin monomer sequestering activity (1)
